Set: PMC3102637-1471-2105-12-99-S2.XLSX-11 Sigpathways In AA P 0 001-Unnamed 52 TEAD1
Species: Homo sapiens
Database: Enrichr library Rummagene transcription factors
Study: PMC3102637
Set type: gene sets mined from supplementary tables of open-access papers
Resource: https://rummagene.com/

Genes (10):
ATP2A2, ADRA2C, NGEF, MAPK1, GRM1, LAMA1, SGCA, PPP2CB, KCNMA1, KCNK10
